regulation of protein deacetylation (GO:0090311)
Mus musculus, miEAA, GO Annotations indirect mature

microRNAs (6):
- mmu-miR-126a-3p
- mmu-miR-144-3p
- mmu-miR-15a-5p
- mmu-miR-324-3p
- mmu-miR-340-5p
- mmu-miR-9-5p
